# obsolete L-amino acid metabolic process

Organism: Bos taurus
Source: Gene Ontology annotations
Aspect: biological process
Evidence codes: IEA electronic annotation

OBSOLETE. The chemical reactions and pathways involving an L-amino acid.

Genes annotated directly (3):
- CBS (cystathionine beta-synthase): involved in, IEA
- GOT1 (glutamic-oxaloacetic transaminase 1): involved in, IEA
- MTRR (5-methyltetrahydrofolate-homocysteine methyltransferase reductase): involved in, IEA

Identifier: GO:0170033
Synonyms: L-alpha-amino acid metabolism; L-amino acid metabolism
